Compound: hVEGF-IN-3
Species: Homo sapiens
Database: Probes & Drugs

Targets (10):
- CYP3A4 (cytochrome P450 family 3 subfamily A member 4): biochemical pActivity 5.8
- RAB9A (RAB9A, member RAS oncogene family): biochemical pActivity 5.55
- CYP1A2 (cytochrome P450 family 1 subfamily A member 2): biochemical pActivity 5.9
- SMN1 (survival of motor neuron 1, telomeric): biochemical pActivity 4.45
- CYP2C9 (cytochrome P450 family 2 subfamily C member 9): biochemical pActivity 6.05
- HPGD (15-hydroxyprostaglandin dehydrogenase): biochemical pActivity 4.5
- CYP2C19 (cytochrome P450 family 2 subfamily C member 19): biochemical pActivity 7.25
- NPC1 (NPC intracellular cholesterol transporter 1): biochemical pActivity 5.45
- KDM4E (lysine demethylase 4E): biochemical pActivity 4.6
- CYP2D6 (cytochrome P450 family 2 subfamily D member 6 (gene/pseudogene)): biochemical pActivity 5.05
